heat sensitivity: increased (part 1 of 10)
Saccharomyces cerevisiae S288C, Saccharomyces Genome Database phenotype annotations

Sensitivity to temperatures that are higher than optimal growth temperature.

Child terms with annotated genes: heat sensitivity: increased (hydrogen peroxide) (1); heat sensitivity: increased (2-deoxy-D-glucose) (1); heat sensitivity: increased (ricinoleic acid) (1); heat sensitivity: increased (glycerol) (1); heat sensitivity: increased ((1->6)-beta-D-glucan) (1); heat sensitivity: increased (glucitol) (1); heat sensitivity: increased (radicicol) (1)

Genes whose perturbation gives this phenotype (1968):
- YKU70: null, classical genetics, elevated temperature (37°C) PMID:18245359; null, homozygous diploid, systematic mutation set, elevated temperature (37°C) PMID:18780730; null, systematic mutation set, elevated temperature (37°C) PMID:19638689; 1 more
- RPP0: conditional, large-scale survey, elevated temperature (37°C), no growth PMID:18439903
- RPL13B: null, homozygous diploid, systematic mutation set, elevated temperature (37°C) PMID:18780730
- NUP60: null, homozygous diploid, systematic mutation set, elevated temperature (37°C) PMID:18780730; null, systematic mutation set, elevated temperature (39°C), medium heat-sensitivity PMID:20398213
- RPP1 (RNA-binding RNA processing protein RPP1): null, heterozygous diploid, systematic mutation set, elevated temperature (37°C) PMID:18780730
- LHS1: null, homozygous diploid, systematic mutation set, elevated temperature (37°C) PMID:18780730
- RPO21: conditional, classical genetics, elevated temperature (36°C) PMID:3299050; reduction of function, classical genetics, elevated temperature (35°C) PMID:1508210; conditional, classical genetics, elevated temperature (38°C) PMID:2406567; 2 more
- GLN3: null, homozygous diploid, systematic mutation set, elevated temperature (37°C) PMID:18780730
- SCL1: conditional, large-scale survey, elevated temperature (37°C), no growth PMID:18439903
- PRP43 (DEAH-box ATP-dependent RNA helicase PRP43): conditional, classical genetics, elevated temperature (37°C), specific to solid medium; cells grow slowly after a prolonged lag in liquid media, eventually reachi PMID:9342317
- HST1: null, homozygous diploid, systematic mutation set, elevated temperature (37°C) PMID:18780730
- FRS2 (phenylalanine--tRNA ligase subunit alpha): conditional, large-scale survey, elevated temperature (37°C), no growth PMID:18439903
- UTP18: conditional, large-scale survey, elevated temperature (37°C), no growth PMID:18439903
- MRP1: null, homozygous diploid, systematic mutation set, elevated temperature (37°C) PMID:18780730
- ALA1: reduction of function, classical genetics, elevated temperature (37°C) PMID:34500470
- HHT1: null, homozygous diploid, systematic mutation set, elevated temperature (37°C) PMID:18780730; conditional, classical genetics, elevated temperature (39°C), strain carries deletions of the HHT1 and HHT2 genes encoding identical proteins; mutant histone H3 i PMID:21685365
- KTI11: null, classical genetics, elevated temperature (38°C), partially rescued by 1 M sorbitol PMID:11994165; null, classical genetics, elevated temperature (38°C) PMID:18627462; reduction of function, classical genetics, elevated temperature (38°C) PMID:18627462; 1 more
- HXT8: null, systematic mutation set, elevated temperature (39°C), weak heat-sensitivity; formation of smaller colonies than WT PMID:20398213
- HSP10: null, heterozygous diploid, systematic mutation set, elevated temperature (37°C) PMID:18780730
- ORC3: conditional, classical genetics, elevated temperature (37°C) PMID:8657159; conditional, classical genetics, elevated temperature (37°C) PMID:12865298; conditional, classical genetics, elevated temperature (37°C), growth defect PMID:18211918
- SNC2: null, homozygous diploid, systematic mutation set, elevated temperature (37°C) PMID:18780730
- FAS2: conditional, classical genetics, fatty acid free media | elevated temperature (37°C), suppressed by the addition of fatty acids, such as myristic acid PMID:1107031
- CIA1: conditional, large-scale survey, elevated temperature (37°C), very slow growth PMID:18439903
- CIT1: null, classical genetics, elevated temperature (40°C), cit1Δ cells display fragmentation of nuclei and DNA under heat stress conditions PMID:17615299; null, homozygous diploid, systematic mutation set, elevated temperature (37°C) PMID:18780730
- RRP40: conditional, classical genetics, elevated temperature (37°C) PMID:27777260; reduction of function, classical genetics, YPD | elevated temperature (37°C) PMID:28053271
- TFB2: conditional, large-scale survey, elevated temperature (37°C), no growth PMID:18439903
- PDS1: conditional, classical genetics, elevated temperature (37°C), accumulate as large budded cells with a single nucleus due to a partial defect in function PMID:12050115; null, classical genetics, elevated temperature (30°C) PMID:27325700
- AFT2: null, homozygous diploid, systematic mutation set, elevated temperature (37°C) PMID:18780730
- RPL20B: null, homozygous diploid, systematic mutation set, elevated temperature (37°C) PMID:18780730; overexpression, systematic mutation set, elevated temperature (39°C), exacerbates toxicity PMID:27693355
- MRPL49: null, homozygous diploid, systematic mutation set, elevated temperature (37°C) PMID:18780730
- STP2: overexpression, systematic mutation set, elevated temperature (39°C), exacerbates toxicity PMID:27693355
- PTC1: null, classical genetics, elevated temperature (37°C) PMID:11967829; null, homozygous diploid, systematic mutation set, elevated temperature (37°C) PMID:18780730; null, systematic mutation set, elevated temperature (37°C) PMID:19638689; 3 more
- AIM22: null, homozygous diploid, systematic mutation set, elevated temperature (37°C) PMID:18780730
- MIA40: conditional, large-scale survey, elevated temperature (34°C), no growth PMID:18439903; conditional, classical genetics, elevated temperature (37°C), similar results seen for MIA40-F311E and MIA40-C340S PMID:19667201
- PEX13: null, homozygous diploid, systematic mutation set, elevated temperature (37°C) PMID:18780730
- ATP17: null, homozygous diploid, systematic mutation set, elevated temperature (37°C) PMID:18780730
- TOF1: null, homozygous diploid, systematic mutation set, elevated temperature (37°C) PMID:18780730
- PEX19: null, homozygous diploid, systematic mutation set, elevated temperature (37°C) PMID:18780730
- ATP5: null, homozygous diploid, systematic mutation set, elevated temperature (37°C) PMID:18780730
- APJ1: null, homozygous diploid, systematic mutation set, elevated temperature (37°C) PMID:18780730
- PDR1: reduction of function, classical genetics, elevated temperature (39°C) PMID:39853591
- ATG15: null, homozygous diploid, systematic mutation set, elevated temperature (37°C) PMID:18780730
- TIM12: conditional, classical genetics, elevated temperature (37°C) PMID:9430585; overexpression, systematic mutation set, elevated temperature (39°C), exacerbates toxicity PMID:27693355
- CTF18: null, homozygous diploid, systematic mutation set, elevated temperature (37°C) PMID:18780730; null, systematic mutation set, elevated temperature (37°C) PMID:19638689
- THP2: null, homozygous diploid, systematic mutation set, elevated temperature (37°C) PMID:18780730; null, systematic mutation set, elevated temperature (39°C), strong heat-sensitivity; absence of growth PMID:20398213
- SAM37: null, classical genetics, elevated temperature (37°C), absent growth on nonfermentable carbon sources PMID:7698990; null, homozygous diploid, systematic mutation set, elevated temperature (37°C) PMID:18780730; null, classical genetics, elevated temperature (37°C) PMID:17978093; 1 more
- ATP25: null, homozygous diploid, systematic mutation set, elevated temperature (37°C) PMID:18780730
- PET54: null, homozygous diploid, systematic mutation set, elevated temperature (37°C) PMID:18780730
- POP4: conditional, large-scale survey, elevated temperature (34°C), no growth PMID:18439903; null, heterozygous diploid, systematic mutation set, elevated temperature (37°C) PMID:18780730
- NOP8: conditional, large-scale survey, elevated temperature (37°C), no growth PMID:18439903; null, heterozygous diploid, systematic mutation set, elevated temperature (37°C) PMID:18780730
- PGA3: conditional, large-scale survey, elevated temperature (37°C), no growth PMID:18439903
- LTO1: conditional, large-scale survey, elevated temperature (37°C), very slow growth PMID:18439903; conditional, classical genetics, elevated temperature (37°C) PMID:23318452
- NOP9: conditional, large-scale survey, elevated temperature (37°C), no growth PMID:18439903
- DRE2: conditional, large-scale survey, elevated temperature (37°C), no growth PMID:18439903
- FYV6 (Fyv6p): null, systematic mutation set, elevated temperature (37°C) PMID:19638689
- SRN2: null, homozygous diploid, systematic mutation set, elevated temperature (37°C) PMID:18780730
- MRPL16: null, homozygous diploid, systematic mutation set, elevated temperature (37°C) PMID:18780730
- PEX14: null, homozygous diploid, systematic mutation set, elevated temperature (37°C) PMID:18780730
- GUS1: conditional, large-scale survey, elevated temperature (37°C), no growth PMID:18439903
- MDM31: null, homozygous diploid, systematic mutation set, elevated temperature (37°C) PMID:18780730
- YTA12: null, homozygous diploid, systematic mutation set, elevated temperature (37°C) PMID:18780730
- PHO80: null, homozygous diploid, systematic mutation set, elevated temperature (37°C) PMID:18780730
- SET5 (S-adenosylmethionine-dependent methyltransferase): null, homozygous diploid, systematic mutation set, elevated temperature (37°C) PMID:18780730
- MRP20 (mitochondrial 54S ribosomal protein uL23m MRP20): null, homozygous diploid, systematic mutation set, elevated temperature (37°C) PMID:18780730
- GPM1: conditional, classical genetics, YPD | elevated temperature (36°C) PMID:2844813
- BET5: conditional, classical genetics, elevated temperature (37°C) PMID:9611195; conditional, large-scale survey, elevated temperature (37°C), no growth PMID:18439903; conditional, classical genetics, elevated temperature (34°C) PMID:19416478
- MCO6: null, classical genetics, non-fermentable carbon source | elevated temperature (39°C), growth defect at elevated temperature that is especially pronounced on non-fermentable glycerol-cont PMID:38377000
- LSM2: conditional, large-scale survey, elevated temperature (37°C), no growth PMID:18439903
- ERD1: null, homozygous diploid, systematic mutation set, elevated temperature (37°C) PMID:18780730
- AAT2: null, homozygous diploid, systematic mutation set, elevated temperature (37°C) PMID:18780730
- VID24 (glucose-induced degradation complex subunit VID24): null, homozygous diploid, systematic mutation set, elevated temperature (37°C) PMID:18780730
- NOP58: null, heterozygous diploid, systematic mutation set, elevated temperature (37°C) PMID:18780730
- SUM1: null, homozygous diploid, systematic mutation set, elevated temperature (37°C) PMID:18780730
- EMP24 (Emp24p): null, systematic mutation set, elevated temperature (39°C), weak heat-sensitivity; formation of smaller colonies than WT PMID:20398213
- NAM7: null, homozygous diploid, systematic mutation set, elevated temperature (37°C) PMID:18780730
- ORC6: conditional, classical genetics, elevated temperature (37°C), growth defect due to N-degron dependent degradation PMID:18211918; conditional, large-scale survey, elevated temperature (34°C), no growth PMID:18439903
- AVL9 (Avl9p): null, systematic mutation set, elevated temperature (37°C) PMID:19638689
- SPT4: null, classical genetics, elevated temperature (37°C) PMID:8649393; unspecified, classical genetics, elevated temperature (37°C) PMID:8649393; null, classical genetics, elevated temperature (37°C) PMID:8649394; 1 more
- MAK11: conditional, large-scale survey, elevated temperature (38°C), very slow growth PMID:18439903
- NCR1: gain of function, classical genetics, elevated temperature (38°C) PMID:14970192
- SAC6: conditional, classical genetics, elevated temperature (36°C) PMID:2656402; null, homozygous diploid, systematic mutation set, elevated temperature (37°C) PMID:18780730; null, systematic mutation set, elevated temperature (37°C) PMID:19638689; 3 more
- ERB1: conditional, large-scale survey, elevated temperature (37°C), no growth PMID:18439903
- TRX2: null, classical genetics, elevated temperature (37°C) PMID:23416294
- SRP102 (Signal recognition particle receptor subunit beta): conditional, classical genetics, elevated temperature (37°C) PMID:9679135
- TRF5: null, homozygous diploid, systematic mutation set, elevated temperature (37°C) PMID:18780730; null, classical genetics, elevated temperature (37°C) PMID:19806183
- ATG3: null, classical genetics, YPGE | elevated temperature (37°C) PMID:34096604
- SKA1: null, homozygous diploid, systematic mutation set, elevated temperature (37°C) PMID:18780730
- SKT5: conditional, classical genetics, elevated temperature (37°C), heat sensitivity is suppressed by 1 M sorbitol or 0.25 M KCl PMID:1532231
- HYP2: conditional, classical genetics, semi-permissive temperature (30°C) PMID:19338753
- YIH1: null, homozygous diploid, systematic mutation set, elevated temperature (37°C) PMID:18780730
- ARV1 (sterol homeostasis protein ARV1): null, classical genetics, elevated temperature (37°C) PMID:11063737; null, systematic mutation set, elevated temperature (39°C), strong heat-sensitivity; absence of growth PMID:20398213; null, classical genetics, elevated temperature (37°C) PMID:23668914; 2 more
- PRO1: null, homozygous diploid, systematic mutation set, elevated temperature (37°C) PMID:18780730; null, classical genetics, elevated temperature (37°C) PMID:19734662; null, systematic mutation set, elevated temperature (39°C), medium heat-sensitivity PMID:20398213; 1 more
- WHI4: overexpression, systematic mutation set, elevated temperature (39°C), exacerbates toxicity PMID:27693355
- UBA4: null, classical genetics, elevated temperature (37°C), severely impaired for growth; suppressed by osmotic stabilization with 1M sorbitol PMID:10713047; null, homozygous diploid, systematic mutation set, elevated temperature (37°C) PMID:18780730
- NAB3: overexpression, systematic mutation set, elevated temperature (39°C), exacerbates toxicity PMID:27693355
- DBP6: conditional, large-scale survey, elevated temperature (37°C), no growth PMID:18439903
- YTM1: conditional, classical genetics, elevated temperature (37°C) PMID:16287855
- ESS1: conditional, classical genetics, elevated temperature (37°C) PMID:10899126; conditional, classical genetics, elevated temperature (37°C), leaky PMID:10899126; conditional, classical genetics, elevated temperature (37°C), slow growth at elevated temperature PMID:10899126; 2 more
- GIN4: null, homozygous diploid, systematic mutation set, elevated temperature (37°C) PMID:18780730
- ERG29: conditional, large-scale survey, elevated temperature (37°C), no growth PMID:18439903
- ROT2: null, homozygous diploid, systematic mutation set, elevated temperature (37°C) PMID:18780730
- MBP1 (transcription factor MBP1): null, homozygous diploid, systematic mutation set, elevated temperature (37°C) PMID:18780730
- CIP1: overexpression, systematic mutation set, elevated temperature (39°C), exacerbates toxicity PMID:27693355
- BRE5: null, classical genetics, elevated temperature (37°C) PMID:19806183
- RPL37A: null, homozygous diploid, systematic mutation set, elevated temperature (37°C) PMID:18780730
- VPS30: null, systematic mutation set, elevated temperature (37°C) PMID:19638689
- RRT12: null, homozygous diploid, systematic mutation set, elevated temperature (37°C) PMID:18780730
- RPS7A: null, homozygous diploid, systematic mutation set, elevated temperature (37°C) PMID:18780730
- RRM3: null, systematic mutation set, elevated temperature (39°C), weak heat-sensitivity; formation of smaller colonies than WT PMID:20398213
- NMA111: null, classical genetics, elevated temperature (38°C) PMID:18946088
- RPS24A: null, heterozygous diploid, systematic mutation set, elevated temperature (37°C) PMID:18780730
- TTI2 (Tti2p): conditional, classical genetics, elevated temperature (34°C) PMID:21552543; conditional, classical genetics, elevated temperature (37°C), severe reduction in growth PMID:27172216; conditional, classical genetics, elevated temperature (37°C) PMID:27172216
- AEP3: null, homozygous diploid, systematic mutation set, elevated temperature (37°C) PMID:18780730
- NTR2 (Ntr2p): conditional, large-scale survey, elevated temperature (34°C), no growth PMID:18439903
- YSA1: null, systematic mutation set, elevated temperature (39°C), weak heat-sensitivity; formation of smaller colonies than WT PMID:20398213
- CCW12: null, homozygous diploid, systematic mutation set, elevated temperature (37°C) PMID:18780730
- OST2: conditional, classical genetics, elevated temperature (37°C) PMID:16420350; conditional, large-scale survey, elevated temperature (32°C), no growth PMID:18439903
- CAB3: conditional, large-scale survey, elevated temperature (34°C), no growth PMID:18439903; reduction of function, heterozygous diploid, restrictive temperature (40°C) PMID:36564894
- SNT309: null, classical genetics, elevated temperature (39°C) PMID:9528791; null, homozygous diploid, systematic mutation set, elevated temperature (37°C) PMID:18780730; null, systematic mutation set, elevated temperature (39°C), strong heat-sensitivity; absence of growth PMID:20398213
- CNM1: null, systematic mutation set, elevated temperature (37°C) PMID:19638689
- PUP1: null, heterozygous diploid, systematic mutation set, elevated temperature (37°C) PMID:18780730
- RPN7: conditional, classical genetics, elevated temperature (37°C) PMID:15102831
- CBC2: null, homozygous diploid, systematic mutation set, elevated temperature (37°C) PMID:18780730
- RAD51: null, homozygous diploid, systematic mutation set, elevated temperature (37°C) PMID:18780730
- OCT1: null, homozygous diploid, systematic mutation set, elevated temperature (37°C) PMID:18780730
- SPS22: overexpression, systematic mutation set, elevated temperature (39°C), exacerbates toxicity PMID:27693355
- RPC10: conditional, classical genetics, elevated temperature (37°C) PMID:10531351; null, heterozygous diploid, systematic mutation set, elevated temperature (37°C) PMID:18780730
- CCT7: null, heterozygous diploid, systematic mutation set, elevated temperature (37°C) PMID:18780730
- MSN5: null, systematic mutation set, elevated temperature (39°C), weak heat-sensitivity; formation of smaller colonies than WT PMID:20398213
- RPL12B: null, homozygous diploid, systematic mutation set, elevated temperature (37°C) PMID:18780730
- NRD1: conditional, classical genetics PMID:8943355
- MOT3: overexpression, systematic mutation set, elevated temperature (39°C), exacerbates toxicity PMID:27693355
- MCY1 (putative cysteine synthase): null, homozygous diploid, systematic mutation set, elevated temperature (37°C) PMID:18780730
- PEX6: null, systematic mutation set, elevated temperature (37°C) PMID:19638689
- RIX1: conditional, classical genetics, elevated temperature (37°C) PMID:15107621; conditional, classical genetics, elevated temperature (37°C) PMID:15528184; conditional, large-scale survey, elevated temperature (34°C), no growth PMID:18439903
- LDB7: null, systematic mutation set, elevated temperature (37°C) PMID:19638689
- CLG1: null, homozygous diploid, systematic mutation set, elevated temperature (37°C) PMID:18780730
- EMW1: conditional, large-scale survey, elevated temperature (37°C), no growth PMID:18439903; conditional, classical genetics, elevated temperature (37°C), osmoremedial temperature sensitivity; relieved by addition of 1M sorbitol PMID:21273246
- CCT4: reduction of function, classical genetics, nonpermissive temperature (35°C), viability decreased by ~70% after 6 hr PMID:7916461; reduction of function, classical genetics, nonpermissive temperature (37°C) PMID:18272176; conditional, classical genetics, elevated temperature (37°C), temperature sensitivity suppressed by the addition of 1M sorbitol PMID:34377964
- ERG9: conditional, large-scale survey, elevated temperature (38°C), very slow growth PMID:18439903
- BRE2: overexpression, systematic mutation set, elevated temperature (39°C), exacerbates toxicity PMID:27693355
- PSF2: conditional, large-scale survey, elevated temperature (37°C), no growth PMID:18439903
- EDE1: null, homozygous diploid, systematic mutation set, elevated temperature (37°C) PMID:18780730
- NOT3: null, homozygous diploid, systematic mutation set, elevated temperature (37°C) PMID:18780730
- ARO2: null, homozygous diploid, systematic mutation set, elevated temperature (37°C) PMID:18780730; null, systematic mutation set, elevated temperature (39°C), weak heat-sensitivity; formation of smaller colonies than WT PMID:20398213
- BUD21: null, homozygous diploid, systematic mutation set, elevated temperature (37°C) PMID:18780730
- GSP1: null, homozygous diploid, systematic mutation set, elevated temperature (37°C) PMID:18780730
- PHO23: null, homozygous diploid, systematic mutation set, elevated temperature (37°C) PMID:18780730
- CAB1 (pantothenate kinase): conditional, large-scale survey, elevated temperature (37°C), no growth PMID:18439903; reduction of function, classical genetics, elevated temperature (37°C) PMID:19266201; reduction of function, classical genetics, elevated temperature (37°C), thermosensitive PMID:33396642; 4 more
- PDX3: null, homozygous diploid, systematic mutation set, elevated temperature (37°C) PMID:18780730; null, systematic mutation set, elevated temperature (39°C), medium heat-sensitivity PMID:20398213
- SDA1: conditional, classical genetics, elevated temperature (37°C) PMID:10704371
- RPL15B: null, homozygous diploid, systematic mutation set, elevated temperature (37°C) PMID:18780730
- TAF14: null, classical genetics, elevated temperature (37°C) PMID:20190278
- VTS1: null, homozygous diploid, systematic mutation set, elevated temperature (37°C) PMID:18780730
- BUB1: null, systematic mutation set, elevated temperature (37°C) PMID:19638689
- CDC19: conditional, classical genetics, elevated temperature (36°C) PMID:17248617; reduction of function, classical genetics, elevated temperature (42°C) PMID:38788715
- MSS116: null, homozygous diploid, systematic mutation set, elevated temperature (37°C) PMID:18780730
- LCB1: conditional, classical genetics, elevated temperature (37°C) PMID:7929582
- RPT4 (proteasome regulatory particle base subunit RPT4): conditional, classical genetics, elevated temperature (37°C), L231R substitution encoded in rpt4-(sug2-13) is within the Walker A nucleotide-binding motif PMID:11152478; conditional, classical genetics, elevated temperature (36°C), temperature sensitive for growth PMID:19446322
- RVS167: null, homozygous diploid, systematic mutation set, elevated temperature (37°C) PMID:18780730; null, systematic mutation set, elevated temperature (37°C) PMID:19638689; null, systematic mutation set, elevated temperature (39°C), strong heat-sensitivity; absence of growth PMID:20398213
- ISY1 (Isy1p): null, homozygous diploid, systematic mutation set, elevated temperature (37°C) PMID:18780730; null, systematic mutation set, elevated temperature (37°C) PMID:19638689
- CBF2: conditional, classical genetics, elevated temperature (31°C), null PMID:22870406
- DOA1: null, systematic mutation set, elevated temperature (37°C) PMID:19638689
- NPL4: conditional, classical genetics, elevated temperature (36°C) PMID:8930904
- SRB4: conditional, classical genetics, elevated temperature (37°C) PMID:16263706; conditional, classical genetics, restrictive temperature (37°C) PMID:26240385
- ETR1: null, homozygous diploid, systematic mutation set, elevated temperature (37°C) PMID:18780730
- PUF6: null, homozygous diploid, systematic mutation set, elevated temperature (37°C) PMID:18780730
- SLM1: null, homozygous diploid, systematic mutation set, elevated temperature (37°C) PMID:18780730; null, systematic mutation set, elevated temperature (37°C) PMID:19638689; conditional, classical genetics, elevated temperature (37°C) PMID:21119626
- MEF2: null, homozygous diploid, systematic mutation set, elevated temperature (37°C) PMID:18780730
- EAF1: null, classical genetics, elevated temperature (38°C) PMID:18314501; null, homozygous diploid, systematic mutation set, elevated temperature (37°C) PMID:18780730; null, systematic mutation set, elevated temperature (37°C) PMID:19638689
- DBF4: conditional, classical genetics, elevated temperature (37°C) PMID:1514326
- RRP43: conditional, classical genetics, elevated temperature (37°C) PMID:12364597
- MSN4: null, systematic mutation set, elevated temperature (39°C), weak heat-sensitivity; formation of smaller colonies than WT PMID:20398213; reduction of function, systematic mutation set, elevated temperature (39°C) PMID:34663920
- DED81: conditional, large-scale survey, elevated temperature (34°C), no growth PMID:18439903
- COG7: null, homozygous diploid, systematic mutation set, elevated temperature (37°C) PMID:18780730; null, classical genetics, YPD | elevated temperature (37°C), decreased growth at elevated temperature PMID:40557545
- SSC1 (Hsp70 family ATPase SSC1): conditional, classical genetics, elevated temperature (37°C) PMID:10430932; conditional, classical genetics, elevated temperature (37°C), growth ceases before one doubling PMID:2234077; conditional, classical genetics, elevated temperature (37°C) PMID:15642367; 3 more
- ARC40 (Arc40p): conditional, large-scale survey, elevated temperature (32°C), no growth PMID:18439903
- RET2: conditional, classical genetics, elevated temperature (37°C) PMID:18595704; null, heterozygous diploid, systematic mutation set, elevated temperature (37°C) PMID:18780730
- MIG3: null, homozygous diploid, systematic mutation set, elevated temperature (37°C) PMID:18780730
- VAM6: null, homozygous diploid, systematic mutation set, elevated temperature (37°C) PMID:18780730
- BRX1: conditional, large-scale survey, elevated temperature (30°C), no growth PMID:18439903
- APT1: null, homozygous diploid, systematic mutation set, elevated temperature (37°C) PMID:18780730
- YCG1: overexpression, classical genetics, elevated temperature (37°C) PMID:27463097
- PRS1: null, classical genetics PMID:15470112; null, homozygous diploid, systematic mutation set, elevated temperature (37°C) PMID:18780730
- THR1: null, classical genetics, elevated temperature (41°C) PMID:20305002
- MSW1 (tryptophan--tRNA ligase MSW1): null, homozygous diploid, systematic mutation set, elevated temperature (37°C) PMID:18780730
- AGA1: null, homozygous diploid, systematic mutation set, elevated temperature (37°C) PMID:18780730
- SOL3: null, systematic mutation set, elevated temperature (39°C), weak heat-sensitivity; formation of smaller colonies than WT PMID:20398213
- FPS1: null, homozygous diploid, systematic mutation set, elevated temperature (37°C) PMID:18780730; null, systematic mutation set, elevated temperature (37°C) PMID:19638689
- TPM1: null, homozygous diploid, systematic mutation set, elevated temperature (37°C) PMID:18780730
- APC4: conditional, large-scale survey, elevated temperature (34°C), no growth PMID:18439903
- EMC5: null, classical genetics, elevated temperature (37°C) PMID:32494008
- PRE10: null, heterozygous diploid, systematic mutation set, elevated temperature (37°C) PMID:18780730
- BCK1: null, classical genetics, elevated temperature (37°C), nonrefractile ghosts indicative of cell lysis, especially in budded cells; suppressed by CaCl2 (100  PMID:1729597; null, classical genetics, elevated temperature (37°C) PMID:17028344; null, homozygous diploid, systematic mutation set, elevated temperature (37°C) PMID:18780730; 1 more
- RQC1 (Rqc1p): null, homozygous diploid, systematic mutation set, elevated temperature (37°C) PMID:18780730
- RSC1: null, homozygous diploid, systematic mutation set, elevated temperature (37°C) PMID:18780730
- PFK2: null, classical genetics, elevated temperature (37°C) PMID:11221662; null, homozygous diploid, systematic mutation set, elevated temperature (37°C) PMID:18780730; null, systematic mutation set, elevated temperature (37°C) PMID:19638689; 1 more
- RTG1: null, homozygous diploid, systematic mutation set, elevated temperature (37°C) PMID:18780730
- ERI1: null, homozygous diploid, elevated temperature (37°C) PMID:12832483; null, classical genetics, elevated temperature (37°C), partially rescued by osmotic support with the addition of 10% sorbitol or by glucosamine crystals PMID:15163411; null, homozygous diploid, systematic mutation set, elevated temperature (37°C) PMID:18780730
- POL31 (DNA-directed DNA polymerase delta subunit POL31): conditional, classical genetics, elevated temperature (37°C) PMID:7567461; conditional, large-scale survey, elevated temperature (34°C), no growth PMID:18439903
- SAC3: null, homozygous diploid, systematic mutation set, elevated temperature (37°C) PMID:18780730; null, classical genetics, elevated temperature (35°C) PMID:19328066; null, classical genetics, elevated temperature (37°C) PMID:19806183; 1 more
- TIF4631: null, homozygous diploid, systematic mutation set, elevated temperature (37°C) PMID:18780730; null, classical genetics, elevated temperature (37°C) PMID:19806183; reduction of function, classical genetics, elevated temperature (33°C) PMID:21139564; 2 more
- USB1: conditional, large-scale survey, elevated temperature (37°C), no growth PMID:18439903
- RPF2: conditional, large-scale survey, elevated temperature (37°C), no growth PMID:18439903
- DCP1 (Dcp1p): null, classical genetics, elevated temperature (37°C) PMID:16467471
- VPS24: null, classical genetics, elevated temperature (37°C) PMID:10095102; null, homozygous diploid, systematic mutation set, elevated temperature (37°C) PMID:18780730; null, classical genetics, elevated temperature (37°C) PMID:18806212
